Organism: Mus musculus
Source: Enrichr library KEGG 2019 Mouse
Set type: genes taking part in a curated pathway
Resource: https://www.kegg.jp/

Genes (32):
Akr1b1 Akr1b10 Akr1b7 Akr1b8 B4galt1 B4galt2 G6pc1 G6pc2 G6pc3 Gaa Gale Galk1 Galm Ganc Galt Gla Glb1 Hk1 Hk2 Hk3 Hkdc1 Lalba Lct Gck Mgam
Pfkl Pfkm Pfkp Pgm1 Pgm2 Sis Ugp2

Set: Galactose metabolism
